atrial fibrillation, familial, 3
Homo sapiens, GenCC gene-disease validity submissions

Identifier: MONDO:0011857

Genes (1):
- KCNQ1 (potassium voltage-gated channel subfamily Q member 1): strong (autosomal dominant, Labcorp Genetics (formerly Invitae)) PMID:19632626
